Organism: Mus musculus
Source: MSigDB 2026.2.Mm, GO molecular function

Members (5):
- Mboat1 (membrane bound O-acyltransferase domain containing 1)
- Lpcat3 (lysophosphatidylcholine acyltransferase 3)
- Agpat5 (1-acylglycerol-3-phosphate O-acyltransferase 5)
- Lpcat4 (lysophosphatidylcholine acyltransferase 4)
- Mboat2 (membrane bound O-acyltransferase domain containing 2)

Gene list: GOMF_1_ACYLGLYCEROPHOSPHOETHANOLAMINE_O_ACYLTRANSFERASE_ACTIVITY
1-acylglycerophosphoethanolamine O-acyltransferase activity
Exact source: GO:0106262
